DNA Replication Mus musculus WP150
Mus musculus, Enrichr library WikiPathways 2016

Set type: genes taking part in a curated pathway
Resource: http://www.wikipathways.org/index.php/Download_Pathways

Genes (40):
Orc1, Pola2, Rfc5, Mcm10, Prim1, Orc6, Pola1, Mcm3, Rfc4, Pole2, Orc2, Orc3, Rpa3, Rfc3, Pold1, Cdc7, Cdk2, Rfc1, Mcm5, Mcm4, Mcm2, Pole, Mcm6, Cdc6, Cdt1,
Ubc, Gmnn, Orc5, Dbf4, Rpa1, Pold3, Mcm7, Pcna, Rfc2, Prim2, Orc4, Pold4, Pold2, Rpa2, Cdc45
